Organism: Homo sapiens
Source: MSigDB 2026.2.Hs, GO biological process

Members (1011):
ABL1, ABL2, ACTA2, ACTB, ACTG1, ACTL6A, ACTL6B, ADA, ADAM10, ADAM17, ADAM8, ADAM9, ADAMTS13, ADAMTS18, ADGRE2, ADGRG1, ADGRG3, ADORA2A, ADORA3, ADRA2A, ADRA2B, ADRA2C, AGER, AHR, AICDA,
AIF1, AIRE, AKAP12, AKAP17A, AKIRIN2, AKT1, ALOX12, AMBRA1, ANXA1, ANXA3, AP1G1, AP3B1, APOE, APP, AQP8, ARG1, ARG2, ARID1A, ARID1B, ARID2, ASCL2, ASTL, ATF2, ATM, ATP7A,
AXL, AZU1, B2M, BAG6, BANK1, BATF, BATF2, BATF3, BCL2, BCL6, BLNK, BLOC1S3, BLOC1S4, BMI1, BMP4, BMPER, BPI, BRD2, BRD4, BRD7, BTK, BTLA, BTN2A2, BTN3A1, BTNL3,
BTNL8, C1QA, C1QTNF1, C3, C5AR1, CALHM2, CAMK4, CAMP, CAPN3, CARD11, CASP8, CAV1, CBFB, CBL, CBLB, CCDC88B, CCL19, CCL2, CCL21, CCL3, CCL5, CCR2, CCR6, CCR7, CD160,
CD177, CD180, CD19, CD1C, CD1D, CD2, CD200, CD209, CD22, CD226, CD24, CD244, CD247, CD27, CD274, CD276, CD28, CD300A, CD300LF, CD320, CD33, CD38, CD3D, CD3E, CD3G,
CD4, CD40, CD40LG, CD44, CD46, CD47, CD48, CD5, CD55, CD6, CD69, CD7, CD70, CD74, CD79A, CD79B, CD80, CD81, CD84, CD86, CD8A, CD8B, CD9, CD93, CDH17,
CDH26, CDKN2A, CEACAM1, CEACAM21, CEBPA, CEBPB, CEBPG, CELA2A, CELA2B, CFB, CHD7, CHGA, CHRNA4, CHRNB2, CLC, CLCF1, CLEC12A, CLEC2A, CLEC2B, CLEC2D, CLEC4A, CLEC4D, CLEC7A, CLECL1, CLIC1,
CLNK, CLPTM1, CLU, CNR2, CNTF, COL3A1, CORO1A, CR1, CR2, CRACR2A, CRLF2, CRNN, CRTAM, CRTC3, CSF1, CSF2, CSK, CSRP1, CST7, CTLA4, CTPS1, CTSG, CTSL, CUL4A, CUL4B,
CX3CL1, CX3CR1, CXADR, CXCL10, CXCL6, CXCL8, CXCR1, CXCR2, CXCR5, CYGB, CYRIB, DAPL1, DCAF1, DCAF12, DCAF15, DCSTAMP, DDA1, DDB1, DDOST, DDR2, DDRGK1, DGKA, DGKB, DGKD, DGKE,
DGKG, DGKH, DGKI, DGKK, DGKQ, DGKZ, DHRS2, DLG5, DLL1, DLL4, DNAJB9, DNASE1, DNASE1L3, DOCK10, DOCK11, DOCK2, DOCK8, DPP4, DUSP10, DUSP3, DYSF, EBI3, EDN1, EDN2, EIF2AK4,
ELF4, EMILIN1, EMILIN2, EMP2, ENPP3, ENTPD1, ENTPD7, EOMES, EP300, EPHB1, EPHB2, EPO, EXOSC3, EXOSC6, EZH2, F11R, F2, F2R, F2RL1, F2RL2, F2RL3, FADD, FAM76B, FANCA, FBXO38,
FCAR, FCER1A, FCER1G, FCER2, FCGR2B, FCGR3A, FCHO1, FCRL1, FCRL3, FCRL5, FER, FERMT3, FERRY3, FES, FGA, FGB, FGF10, FGG, FGL1, FGR, FIBP, FKBP1A, FLNA, FLOT2, FLT3,
FLT3LG, FN1, FNIP1, FOXJ1, FOXN1, FOXO3, FOXP1, FOXP3, FPR2, FUNDC2, FYN, GAB2, GAL, GAPT, GAS6, GATA1, GATA2, GATA3, GBF1, GCLC, GCLM, GJA1, GLI2, GLI3, GLMN,
GNAI1, GNAQ, GNAS, GNRH1, GP1BA, GP1BB, GP5, GP6, GP9, GPER1, GPHRA, GPHRB, GPNMB, GPR137B, GPR15LG, GPR183, GPR65, GPS2, GRB2, GRN, GRP, GSN, HAVCR1, HAVCR2, HBB,
HDAC4, HDAC5, HDAC9, HELLS, HFE, HHEX, HHLA2, HLA-A, HLA-DMA, HLA-DMB, HLA-DOA, HLA-DOB, HLA-DPA1, HLA-DPB1, HLA-DQA1, HLA-DQA2, HLA-DQB1, HLA-DQB2, HLA-DRA, HLA-DRB1, HLA-DRB3, HLA-DRB4, HLA-DRB5, HLA-E, HLA-F,
HLA-G, HMCES, HMGB1, HOXA9, HRG, HSH2D, HSPB1, HSPD1, HSPH1, HTR2A, HYAL2, ICAM1, ICAM3, ICOS, ICOSLG, ID2, IFI35, IFNA10, IFNA14, IFNA16, IFNA17, IFNA2, IFNA21, IFNA4, IFNA5,
IFNA6, IFNA7, IFNA8, IFNB1, IFNE, IFNG, IFNGR1, IFNGR2, IFNK, IFNL1, IFNW1, IGF1, IGF2, IGFBP2, IGHE, IGHM, IHH, IKZF1, IKZF3, IL10, IL10RA, IL11, IL11RA, IL12A, IL12B,
IL12RB1, IL12RB2, IL13, IL15, IL16, IL17A, IL17RA, IL18, IL18R1, IL18RAP, IL1A, IL1B, IL1R1, IL1RAP, IL2, IL21, IL21R, IL23A, IL23R, IL27, IL27RA, IL2RA, IL2RG, IL31RA, IL33,
IL33R, IL36B, IL4, IL40, IL4I1, IL4R, IL5, IL6, IL6R, IL6ST, IL7, IL7R, ILDR2, ILK, INHA, INHBA, INPP5D, INS, IRF1, IRF2BP2, IRF4, IRF8, IRGM, IRS2, ITGA4,
ITGAL, ITGAM, ITGB1, ITGB2, ITGB3, ITK, ITPR3, JAG2, JAK1, JAK2, JAK3, JAML, JMJD1C, JUNB, JUND, KARS1, KAT2A, KAT5, KAT7, KCNK18, KIF13B, KIR3DS1, KIT, KLF6, KLHL22,
KLHL25, KLRC1, KLRC2, KLRC3, KLRC4-KLRK1, KLRD1, KLRF1, KLRF2, KLRK1, KMT2A, KMT2E, KMT5B, KMT5C, KRT2, LAG3, LAMP1, LAPTM5, LAT, LAT2, LAX1, LBP, LCK, LCP1, LCP2, LDLR,
LEF1, LEP, LEPR, LFNG, LGALS1, LGALS3, LGALS9, LGALS9B, LGALS9C, LIG4, LILRA2, LILRA5, LILRB1, LILRB2, LILRB4, LMBR1L, LOXL3, LRFN5, LRP1, LRRC8A, LRRK2, LST1, LTBR, LY6D, LY9,
LYL1, LYN, MAD2L2, MALT1, MAP3K8, MAPK14, MAPK8IP1, MAPT, MCUB, MDK, MDM2, MEF2C, MEGF10, MEN1, METAP1, METTL14, METTL3, MFHAS1, MFNG, MFSD2B, MICA, MICB, MIF, MILR1, MIR125A,
MIR130A, MIR142, MIR145, MIR181B1, MIR181C, MIR185, MIR19A, MIR21, MIR27A, MIR30B, MIR92A1, MLH1, MMP14, MMP8, MMRN1, MNDA, MOV10, MPL, MR1, MRGPRX2, MS4A1, MSH2, MSH6, MSN, MT1G,
MTOR, MYB, MYH9, MYL12A, MYL9, MYO18A, MZB1, NBN, NCAPH, NCK1, NCK2, NCKAP1L, NCR1, NCR3, NCR3LG1, NECTIN2, NEDD9, NFAM1, NFATC2, NFATC3, NFE2L2, NFIL3, NFKBID, NFKBIZ, NHEJ1,
NKAP, NKG7, NLRC3, NLRP3, NLRP5, NMI, NOC4L, NOD2, NOS3, NOTCH2, NPR2, NPY, NR1D1, NR1H3, NR4A3, NR5A2, OPA1, P2RX4, P2RY1, P2RY12, PAG1, PARP3, PAX5, PAXIP1, PBRM1,
PBX1, PCID2, PCK1, PCYT1A, PDCD1, PDCD1LG2, PDCD5, PDGFA, PDGFB, PDGFRA, PDP2, PDPK1, PDPN, PEAR1, PECAM1, PF4, PHB1, PHB2, PHF10, PHF14, PIBF1, PIK3CA, PIK3CB, PIK3CD, PIK3CG,
PIK3R1, PIK3R2, PIK3R3, PIK3R6, PJA2, PLA2G10, PLA2G2A, PLA2G2D, PLA2G2F, PLA2G3, PLA2G4A, PLA2G5, PLAT, PLCB1, PLCG2, PLCZ1, PLEK, PLPP6, PLSCR1, PLXNA1, PMS2, PNP, POU2AF1, PPIA, PPP2R3C,
PPP3CA, PPP3CB, PRDM1, PRDM16, PRDX1, PRELID1, PREX1, PRF1, PRG3, PRKAA1, PRKAR1A, PRKCA, PRKCB, PRKCD, PRKCQ, PRKCZ, PRKDC, PRKG1, PRLR, PRMT5, PRNP, PRR7, PSEN1, PSG9, PSMA1,
PSMA2, PSMA3, PSMA4, PSMA5, PSMA6, PSMA7, PSMB1, PSMB10, PSMB11, PSMB2, PSMB3, PSMB4, PSMB8, PSMB9, PTCRA, PTGER4, PTK2B, PTPN11, PTPN2, PTPN22, PTPN6, PTPRC, PTPRE, PTPRJ, PYCARD,
RAB29, RAB44, RABL3, RAC2, RAG1, RAG2, RAP2B, RARA, RASA3, RASAL3, RASGRP1, RBX1, RC3H1, RC3H2, RELB, RGCC, RHOA, RHOH, RIF1, RIPK3, RIPOR2, RNF168, RNF8, RORA, RORC,
RPS6KA1, RSAD2, RUNX1, RUNX3, S100A12, S100A13, SAA1, SAMSN1, SANBR, SART1, SASH3, SBNO2, SCART1, SCN11A, SCRIB, SDC4, SELP, SELPLG, SEMA4A, SEMA6D, SERPINE2, SFRP1, SH2B3, SH2D1A, SH2D1B,
SH2D2A, SH3KBP1, SH3RF1, SHH, SHLD1, SHLD2, SHLD3, SHPK, SIRPA, SIRPB1, SIRPG, SIT1, SLA2, SLAMF1, SLAMF6, SLAMF7, SLAMF8, SLAMF9, SLC11A1, SLC15A4, SLC18A2, SLC25A5, SLC39A6, SLC39A7, SLC4A2,
SLC6A4, SLC7A1, SLC7A2, SLURP1, SMAD3, SMAD4, SMAD7, SMARCA2, SMARCA4, SMARCB1, SMARCC1, SMARCC2, SMARCD1, SMARCD2, SMARCD3, SMARCE1, SMC2, SMC4, SNAP23, SNCA, SNX27, SNX4, SOCS1, SOCS3, SOCS5,
SOD1, SOS1, SOX11, SOX12, SOX13, SOX15, SOX4, SPACA3, SPHK1, SPHK2, SPI1, SPIB, SPINK5, SPN, SRC, ST3GAL1, STAP1, STAT3, STAT4, STAT5A, STK39, STOML2, STX11, STX4, STXBP1,
STXBP2, STXBP3, SUPT6H, SVEP1, SYK, SYT11, SYVN1, TAC1, TACR1, TAFA3, TAOK3, TARM1, TBK1, TBX21, TCF3, TCF7, TCIM, TEC, TESPA1, TFRC, TGFB1, TGFBR1, TGFBR2, THBD, THBS1,
THEMIS, THEMIS2, THY1, TIGIT, TIPE2, TIRAP, TLN1, TLR1, TLR4, TLR6, TLR9, TMEM106A, TMEM131L, TMEM98, TMIGD2, TMX1, TNF, TNFAIP3, TNFRSF13B, TNFRSF13C, TNFRSF14, TNFRSF1A, TNFRSF1B, TNFRSF21, TNFRSF4,
TNFSF11, TNFSF13, TNFSF13B, TNFSF14, TNFSF18, TNFSF4, TNFSF8, TNFSF9, TNIP2, TOLLIP, TOP2B, TOX, TP53BP1, TPD52, TRAC, TRAF2, TRAF3IP2, TRAF6, TRBC1, TRBC2, TRDC, TREM2, TREML1, TREML2, TRGC1,
TSLP, TTBK1, TUBB1, TWSG1, TYK2, TYRO3, TYROBP, UBASH3B, UBD, UFL1, ULBP1, ULBP2, ULBP3, ULK3, UNC13D, USP44, VAMP2, VAMP7, VAMP8, VAV1, VAV2, VAV3, VCAM1, VCL, VNN1,
VPS33B, VSIG4, VSIR, VTCN1, VWF, WBP2NL, WNK4, WNT5A, XBP1, XCL1, XIRP1, XRCC6, YES1, YWHAG, YY1, ZAP70, ZBTB1, ZBTB16, ZBTB35, ZBTB46, ZBTB7A, ZBTB7B, ZC3H12A, ZC3H8, ZFP36L1,
ZFP36L2, ZFPM1, ZMIZ1, ZNF3, ZNF335, ZNF416, ZNF683, ZP1, ZP2, ZP3, ZP4

Set: GOBP_CELL_ACTIVATION
cell activation
Exact source: GO:0001775
